Phenotype: abnormal multiple protein binding to DNA
Species: Schizosaccharomyces pombe
Database: PomBase single-locus phenotype annotations
Description: A molecular function phenotype in which the binding of two or more proteins to DNA is abnormal. The proteins may bind simultaneously or sequentially, but both or all would normally be present together on DNA at some time. One affected gene product may be encoded by the mutated gene, or all may be encoded by different genes.
Identifier: FYPO:0006555
Parent terms: is a abnormal DNA binding

Genes whose perturbation gives this phenotype (3):
- mrc1 (claspin): mrc1-delta221-283 (partial_amino_acid_deletion, Not assayed or wild type, gel electrophoresis) PMID:20924116; mrc1-K235E,K236E (amino_acid_mutation, Not assayed or wild type, gel electrophoresis) PMID:20924116
- swi3 (replication fork protection complex subunit Swi3): swi3-W95A (amino_acid_mutation, Not assayed or wild type, gel electrophoresis) PMID:20924116
- swi1 (replication fork protection complex subunit Swi1): swi1-E662K (amino_acid_mutation, Not assayed or wild type, gel electrophoresis) PMID:20924116
